# autosomal dominant nonsyndromic deafness 34

Organism: Danio rerio
Source: Alliance of Genome Resources disease annotations
Evidence codes: IEA electronic annotation

An autosomal dominant nonsyndromic deafness that has material basis in heterozygous mutation in the NLRP3 gene on chromosome 1q44.

Associated genes (33):
- nlrc11 (NLR family, CARD domain containing 11): implicated via orthology, IEA based on NLRP3 (Hsa)
- nlrc7 (NLR family CARD domain containing 7): implicated via orthology, IEA based on NLRP3 (Hsa)
- nlrc8 (NLR family CARD domain containing 8): implicated via orthology, IEA based on NLRP3 (Hsa)
- nlrc9 (NLR family CARD domain containing 9): implicated via orthology, IEA based on NLRP3 (Hsa)
- nlrp12l (NLR family pyrin domain containing 12-like): implicated via orthology, IEA based on NLRP3 (Hsa)
- nlrp3 (NLR family pyrin domain containing 3): implicated via orthology, IEA based on NLRP3 (Hsa)
- nlrp3l2 (NLR family pyrin domain containing 3-like 2): implicated via orthology, IEA based on NLRP3 (Hsa)
- rnh1 (ribonuclease/angiogenin inhibitor 1): implicated via orthology, IEA based on NLRP3 (Hsa)
- si:ch211-133h13.1 (si:ch211-133h13.1): implicated via orthology, IEA based on NLRP3 (Hsa)
- si:ch211-149a19.3 (si:ch211-149a19.3): implicated via orthology, IEA based on NLRP3 (Hsa)
- si:ch211-181d7.1 (si:ch211-181d7.1): implicated via orthology, IEA based on NLRP3 (Hsa)
- si:ch211-181d7.2 (si:ch211-181d7.2): implicated via orthology, IEA based on NLRP3 (Hsa)
- si:ch211-187g4.1 (si:ch211-187g4.1): implicated via orthology, IEA based on NLRP3 (Hsa)
- si:ch211-196h16.5 (si:ch211-196h16.5): implicated via orthology, IEA based on NLRP3 (Hsa)
- si:ch211-207e19.2 (si:ch211-207e19.2): implicated via orthology, IEA based on NLRP3 (Hsa)
- si:ch211-226o13.1 (si:ch211-226o13.1): implicated via orthology, IEA based on NLRP3 (Hsa)
- si:ch211-76m11.3 (si:ch211-76m11.3): implicated via orthology, IEA based on NLRP3 (Hsa)
- si:ch73-24k9.2 (si:ch73-24k9.2): implicated via orthology, IEA based on NLRP3 (Hsa)
- si:ch73-286h23.3 (si:ch73-286h23.3): implicated via orthology, IEA based on NLRP3 (Hsa)
- si:dkey-11n14.1 (si:dkey-11n14.1): implicated via orthology, IEA based on NLRP3 (Hsa)
- si:dkey-121n8.5 (si:dkey-121n8.5): implicated via orthology, IEA based on NLRP3 (Hsa)
- si:dkey-121n8.7 (si:dkey-121n8.7): implicated via orthology, IEA based on NLRP3 (Hsa)
- si:dkey-165e24.1 (si:dkey-165e24.1): implicated via orthology, IEA based on NLRP3 (Hsa)
- si:dkey-230i18.2 (si:dkey-230i18.2): implicated via orthology, IEA based on NLRP3 (Hsa)
- si:dkey-23k10.2 (si:dkey-23k10.2): implicated via orthology, IEA based on NLRP3 (Hsa)
- si:dkey-26m3.3 (si:dkey-26m3.3): implicated via orthology, IEA based on NLRP3 (Hsa)
- si:dkey-71l4.3 (si:dkey-71l4.3): implicated via orthology, IEA based on NLRP3 (Hsa)
- si:dkey-71l4.4 (si:dkey-71l4.4): implicated via orthology, IEA based on NLRP3 (Hsa)
- si:dkey-7i4.1 (si:dkey-7i4.1): implicated via orthology, IEA based on NLRP3 (Hsa)
- si:dkey-82i20.1 (si:dkey-82i20.1): implicated via orthology, IEA based on NLRP3 (Hsa)
- si:dkeyp-100h4.1 (si:dkeyp-100h4.1): implicated via orthology, IEA based on NLRP3 (Hsa)
- si:dkeyp-15a6.2 (si:dkeyp-15a6.2): implicated via orthology, IEA based on NLRP3 (Hsa)
- si:dkeyp-77c4.1 (si:dkeyp-77c4.1): implicated via orthology, IEA based on NLRP3 (Hsa)

Identifier: DOID:0080270
Synonyms: autosomal dominant deafness 34 with or without inflammation; DFNA34
Parent terms: is a autosomal dominant nonsyndromic deafness
